Relations of Homo sapiens GDF10 in curated interaction databases, through Pathway Commons

GDF10 interacts with BANP (IntAct/BioGRID) [PMID 28514442]; FBXO45 (IntAct/BioGRID) [PMID 28514442]; IGHA1 (IntAct) [PMID 15174051]; LRP4 (IntAct/BioGRID) [PMID 28514442, 33961781]; MTHFR (IntAct/BioGRID) [PMID 28514442]; MYCBP2 (IntAct/BioGRID) [PMID 28514442, 33961781]; ZNF507 (IntAct/BioGRID) [PMID 28514442, 33961781].